methyltransferase activity
Gallus gallus, Gene Ontology annotations

Catalysis of the transfer of a methyl group to an acceptor molecule.

Identifier: GO:0008168
Parent terms: is a transferase activity, transferring one-carbon groups
Child terms with annotated genes: C-methyltransferase activity (7); N-methyltransferase activity (81); O-methyltransferase activity (21); S-methyltransferase activity (7); RNA methyltransferase activity (56); protein methyltransferase activity (78); S-adenosylmethionine-dependent methyltransferase activity (142); DNA-methyltransferase activity (5); 5,10-methylenetetrahydrofolate-dependent methyltransferase activity (1)
Aspect: molecular function
Evidence codes: IBA biological aspect of ancestor; IEA electronic annotation

Genes annotated directly (3):
- A0A8V0XW22: enables, IBA
- METTL7A (methyltransferase like 7A): enables, IBA
- TRMT11 (tRNA methyltransferase 11 homolog): enables, IEA; IBA

Genes annotated directly: enables, IEA (61):
- SPOUT1 (SPOUT domain containing methyltransferase 1)
- NTMT1 (N-terminal Xaa-Pro-Lys N-methyltransferase 1)
- MTR (5-methyltetrahydrofolate-homocysteine methyltransferase)
- NOP2 (NOP2 nucleolar protein)
- NSUN6 (NOP2/Sun RNA methyltransferase family member 6)
- BMT2 (base methyltransferase of 25S rRNA 2 homolog)
- PRMT3 (protein arginine methyltransferase 3)
- SUV39H2 (suppressor of variegation 3-9 homolog 2)
- ASMT (acetylserotonin O-methyltransferase)
- TRMT10A (tRNA methyltransferase 10A)
- PRMT5 (protein arginine methyltransferase 5)
- METTL11B (methyltransferase like 11B)
- FTSJ3 (FtsJ homolog 3)
- NSUN7 (NOP2/Sun RNA methyltransferase family member 7)
- DNMT1 (DNA methyltransferase 1)
- HEMK1 (HemK methyltransferase family member 1)
- BHMT2 (betaine--homocysteine S-methyltransferase 2)
- MRM2 (mitochondrial rRNA methyltransferase 2)
- LOC419074 (F-box/WD repeat-containing protein 7)
- LCMT1 (leucine carboxyl methyltransferase 1)
- N6AMT1 (N-6 adenine-specific DNA methyltransferase 1 (putative))
- NSUN5 (NOP2/Sun RNA methyltransferase family member 5)
- DPH5 (diphthamide biosynthesis 5)
- METTL6 (methyltransferase like 6)
- MGMT (O-6-methylguanine-DNA methyltransferase)
- ZCCHC4 (zinc finger CCHC-type containing 4)
- FTSJ1 (FtsJ RNA methyltransferase homolog 1 (E. coli))
- TRMT44 (tRNA methyltransferase 44 homolog (S. cerevisiae))
- DOT1L (DOT1 like histone lysine methyltransferase)
- LCMT2 (leucine carboxyl methyltransferase 2)
- NSUN3 (NOP2/Sun RNA methyltransferase family member 3)
- DNMT3A (DNA methyltransferase 3 alpha)
- TRDMT1 (tRNA aspartic acid methyltransferase 1)
- TRMT13 (tRNA methyltransferase 13 homolog)
- MRM3 (mitochondrial rRNA methyltransferase 3)
- EHMT1 (euchromatic histone lysine methyltransferase 1)
- LOC771456 (histamine N-methyltransferase-like)
- MRM1 (mitochondrial rRNA methyltransferase 1)
- KMT5A (lysine methyltransferase 5A)
- SETD7 (SET domain containing lysine methyltransferase 7)
- PNMT (phenylethanolamine N-methyltransferase)
- METTL15 (methyltransferase 15, mitochondrial 12S rRNA N4-cytidine)
- METTL4 (methyltransferase like 4)
- NSUN2 (NOP2/Sun RNA methyltransferase family member 2)
- DNMT3B (DNA methyltransferase 3 beta)
- COQ5 (coenzyme Q5, methyltransferase)
- A0A8V0X950
- METTL16 (methyltransferase like 16)
- METTL5 (methyltransferase like 5)
- BCDIN3D (BCDIN3 domain containing RNA methyltransferase)
- TGS1 (trimethylguanosine synthase 1)
- METTL10 (methyltransferase like 10)
- LOC431092 (endothelin-converting enzyme 2-like)
- HNMT (histamine N-methyltransferase)
- EEF1AKMT1 (eukaryotic translation elongation factor 1 alpha lysine methyltransferase 1)
- CMTR1 (cap methyltransferase 1)
- PRMT7 (protein arginine methyltransferase 7)
- ASMTL (acetylserotonin O-methyltransferase like)
- NSUN4 (NOP2/Sun RNA methyltransferase family member 4)
- CMTR2 (cap methyltransferase 2)
- SETDB1 (SET domain bifurcated histone lysine methyltransferase 1)

Further genes annotated to more specific terms (100):
SETDB2, SMYD3, LOC427595, TSLIG3B, METTL9, TARBP1, ATPSCKMT, DIMT1, METTL14, WHSC1, EEF2KMT, KMT2A, SMYD2, PRDM6, METTL2B, NSD1, THUMPD3, NDUFAF5, SMYD1, METTL21C, FAM173A, TRMT5, PRDM2, TRMT2B, COMT,
THUMPD2, SETD4, PCIF1, FDXACB1, TRMT10C, METTL25B, EZH2, EZH1, METTL21A, SETD6, LOC107050768, FBXO11, ALKBH8, TRMT61A, COMTD1, WHSC1L1, ETFBKMT, CCDC170, PCMT1, METTL23, TFB1M, VCPKMT, CAMKMT, METTL18, SMYD5,
PCMT1L, PCMTD1, TRMT1L, HPD, SETD5, METTL13, TYW3, COQ3, SETMAR, WBSCR22, LOC424014, TRMT10B, PRDM16, AS3MT, TRMT61B, NDUFAF7, RNMT, PEMT, PRMT1, TFB2M, KMT2D, PRDM13, ICMT, KMT2C, METTL8,
METTL22, TRMT9B, HENMT1, SETBP1, MECOM, KMT5B, GAMT, PRDM8, EMG1, SMYD4, SETD3, PRMT9, ASH1L, GNMT, METTL21EP, CARNMT1, JARID2, TP53BP1, LRTOMT, TRMT2A, METTL3, SETD2, TYMS, DEK, SETD1A
